GO term: calcium ion transmembrane transport via high voltage-gated calcium channel
Species: Sus scrofa
Database: Gene Ontology annotations
Description: A process in which a calcium ion is transported from one side of a membrane to the other by means of a high voltage-gated calcium channel.
Identifier: GO:0061577
Parent terms: is a calcium ion transmembrane transport
Aspect: biological process
Evidence codes: IEA electronic annotation

Genes annotated directly (1):
- CACNA1C (calcium voltage-gated channel subunit alpha1 C): involved in, IEA
